S-adenosylmethionine-dependent methyltransferase activity
Canis lupus familiaris, Gene Ontology annotations

Catalysis of the transfer of a methyl group from S-adenosyl-L-methionine to a substrate.

Identifier: GO:0008757
Synonyms: S-adenosyl methionine-dependent methyltransferase activity; SAM-dependent methyltransferase activity
Parent terms: is a methyltransferase activity
Child terms with annotated genes: phosphatidyl-N-methylethanolamine N-methyltransferase activity (1); DNA (cytosine-5-)-methyltransferase activity (3); diphthine synthase activity (1); phenylethanolamine N-methyltransferase activity (1); phosphatidylethanolamine N-methyltransferase activity (1); protein C-terminal S-isoprenylcysteine carboxyl O-methyltransferase activity (1); protein-L-isoaspartate (D-aspartate) O-methyltransferase activity (3); nicotinamide N-methyltransferase activity (2); thiopurine S-methyltransferase activity (1); mRNA methyltransferase activity (11); rRNA methyltransferase activity (22); site-specific DNA-methyltransferase (adenine-specific) activity (1); polyprenyldihydroxybenzoate methyltransferase activity (1); catechol O-methyltransferase activity (2); arginine N-methyltransferase activity (14); lysine N-methyltransferase activity (53); tRNA (guanine) methyltransferase activity (12); tRNA (adenine) methyltransferase activity (4); tRNA (cytidine) methyltransferase activity (8); acetylserotonin O-methyltransferase activity (1); glycine N-methyltransferase activity (1); protein-L-histidine N-tele-methyltransferase activity (2); protein C-terminal leucine carboxyl O-methyltransferase activity (1); thiol S-methyltransferase activity (2); tRNA (uracil(54)-C5)-methyltransferase activity, S-adenosyl methionine-dependent (1); guanidinoacetate N-methyltransferase activity (1); carnosine N-methyltransferase activity (1); protein-glutamine N-methyltransferase activity (4); histamine N-methyltransferase activity (1); 3-demethylubiquinol 3-O-methyltransferase activity (1); RNA cap trimethylguanosine synthase activity (1); N-terminal protein N-methyltransferase activity (2); protein-cysteine methyltransferase activity (2); protein-L-histidine N-pros-methyltransferase activity (2); 3-demethylubiquinone 3-O-methyltransferase activity (1); diphthine methyl ester synthase activity (1); RNA 5'-gamma-phosphate methyltransferase activity (1)
Aspect: molecular function
Evidence codes: IBA biological aspect of ancestor; IEA electronic annotation

Genes annotated directly (2):
- COMTD1 (catechol-O-methyltransferase domain containing 1): enables, IBA; IEA
- HEMK2 (HemK methyltransferase 2, ETF1 glutamine and histone H4 lysine): enables, IBA; IEA

Genes annotated directly: enables, IEA (33):
ALKBH8, BUD23, CARNMT1, COQ5, DCPH1, EEF1AKMT1, EEF1AKMT4, FTSJ1, GAMT, HEMK1, LCMT1, LOC100684019, LOC489397, MEPCE, METTL14, METTL2A, METTL4, METTL5, METTL8, NDUFAF5, NNMT, NOP2, NSUN3, PEMT, PNMT,
PRMT7, PRMT8, TMT1A, TMT1B, TPMT, TRMT11, TRMT9B, ZCCHC4

Further genes annotated to more specific terms (122):
A0A8I3NED1 A0A8I3NFT6 A0A8I3P325 A0A8I3PGD2 A0A8I3PNT1 ALG9 ANTKMT ASH1L ASMT ATPSCKMT CAMKMT CARM1 COMT COQ3 CSKMT DIMT1 DNMT1 DNMT3A DNMT3B DOT1L DPH5 EEF1AKMT2 EHMT1 EHMT2 EMG1
ETFBKMT EZH1 EZH2 FBL FBLL1 FBXO11 FTSJ3 GNMT GPR153 HNMT HPD JARID2 KMT2A KMT2B KMT2D KMT5B KMT5C LOC100686099 LOC478072 LOC609469 METTL1 METTL13 METTL15 METTL16 METTL18
METTL21A METTL21C METTL23 METTL25B METTL3 METTL9 MRM1 MRM2 MRM3 NDUFAF7 NSD1 NSD2 NSD3 NSUN2 NSUN5 NSUN6 NTMT1 NTMT2 PCIF1 PCMT1 PCMTD1 PCMTD2 PRDM16 PRDM2 PRDM6
PRDM8 PRMT1 PRMT2 PRMT3 PRMT5 PRMT6 PRMT9 RNMT RRP8 SETBP1 SETD1A SETD1B SETD2 SETD3 SETD4 SETD5 SETD6 SETD7 SETDB1 SETDB2 SETMAR SMYD1 SMYD2 SMYD3 SMYD5
SUV39H1 SUV39H2 TARBP1 TFB1M TFB2M TGS1 THUMPD2 THUMPD3 TOMT TP53BP1 TRDMT1 TRMT1 TRMT10A TRMT10B TRMT10C TRMT13 TRMT1L TRMT2A TRMT5 TRMT61A VCPKMT ZNF467
